Caspase Cascade in Apoptosis
Homo sapiens, Harmonizome dataset PID Pathways

Link: http://public.ndexbio.org/#/network/b9d3ef2e-618f-11e5-8ac5-06603eb7f303
Set type: pathway
Association: protein-pathway associations from curated pathways
Measurement: association by literature curation

Genes (55):
TNF, BCL2L1, CYCS, LIMK1, CASP7, SPTAN1, PIDD1, TRADD, APP, LMNA, GZMB, PRF1, KRT18, FASLG, FAS, APAF1, SATB1, NUMA1, TNFSF10, TOP1, ARHGDIB, XIAP, FADD, RIPK1, CRADD,
CASP6, PARP1, MAP3K1, BCL2, AKT1, TNFRSF1A, MADD, LMNB1, CASP10, TNFRSF10A, VIM, TFAP2A, CASP2, BID, DFFA, CASP9, TNFRSF10B, CFL2, BIRC3, CASP8, BAX, ACTA1, DIABLO, CASP3, SREBF1,
LMNB2, GSN, GAS2, TRAF2, DFFB
